thromboangiitis obliterans
Xenopus laevis, Alliance of Genome Resources disease annotations

A non-atherosclerotic, inflammatory thrombotic disease that commonly involves small and medium-sized arteries or veins in the extremities. It is characterized by occlusive THROMBOSIS and FIBROSIS in the vascular wall leading to digital and limb ISCHEMIA and ulcerations. Thromboangiitis obliterans is highly associated with tobacco smoking.

Identifier: DOID:12918
Synonyms: Buerger's disease; Buerger disease; presenile gangrene; thromboangitis obliterans
Parent terms: is a peripheral vascular disease; is a vasculitis; is a Arterial Occlusive Diseases
Evidence codes: IEA electronic annotation

Associated genes (3):
- mhc1-uaa.L (major histocompatibility complex, class I, UA alpha chain L homeolog): implicated via orthology, IEA based on HLA-A (Hsa)
- vcam1.L (vascular cell adhesion molecule 1 L homeolog): marker via orthology, IEA based on VCAM1 (Hsa)
- vcam1.S (vascular cell adhesion molecule 1 S homeolog): marker via orthology, IEA based on VCAM1 (Hsa)
